NDR1 protein kinase (STK38)
Therapeutic Target Database, literature-reported target

Gene: STK38
Synonyms: Serine/threonine-protein kinase 38; Nuclear Dbf2-related kinase 1; NDR1
Class: Kinase
EC number: EC 2.7.11.1
Function: Converts MAP3K2 from its phosphorylated form to its non-phosphorylated form and inhibits autophosphorylation of MAP3K2. Negative regulator of MAP3K1/2 signaling.

Drugs by highest clinical status
Investigative: PMID20684608C35 (inhibitor)
